ribosome binding
Saccharomyces cerevisiae S288C, Gene Ontology annotations

Binding to a ribosome.

Identifier: GO:0043022
Parent terms: is a ribonucleoprotein complex binding
Child terms with annotated genes: ribosomal large subunit binding (12); ribosomal small subunit binding (6); mitochondrial ribosome binding (8)
Aspect: molecular function
Evidence codes: IBA biological aspect of ancestor; IDA direct assay; IEA electronic annotation; IMP mutant phenotype; IPI physical interaction; ISA sequence alignment

Genes annotated directly (92):
- CHP1 (ribosome-associated Tef1p biogenesis chaperone CHP1): enables, IDA (part of 'de novo' cotranslational protein folding) PMID:38360885
- YNCM0009C (tRNA-Ser): enables, IDA PMID:27609601
- SUP35 (translation termination factor GTPase eRF3): enables, IDA PMID:8469113
- YNCE0013W (tRNA-His): enables, IDA PMID:27609601
- YNCB0002W (tRNA-Phe): enables, IDA PMID:10024171
- YNCG0025C (tRNA-Ser): enables, IDA PMID:27609601
- tH(GUG)Q (tRNA-His): enables, IDA PMID:27609601
- RSA1 (Rsa1p): enables, IDA (part of ribophagy) PMID:40294649
- YNCM0007C (tRNA-Gly): enables, IDA PMID:27609601
- SUF17 (tRNA-Gly): enables, IDA PMID:27609601
- YNCL0049C (tRNA-Leu): enables, IDA PMID:27609601
- YNCD0001W (tRNA-Gly): enables, IDA PMID:27609601
- DHH1 (DExD/H-box ATP-dependent RNA helicase DHH1): enables, IDA PMID:27641505
- YNCL0002C (tRNA-Ser): enables, IDA PMID:27609601
- GCN1 (Gcn1p): enables, IDA PMID:11101534; IDA PMID:9234705
- YNCG0011W (tRNA-His): enables, IDA PMID:27609601
- YNCP0011C (tRNA-Phe): enables, IDA PMID:10024171
- YNCJ0017C (tRNA-Gly): enables, IDA PMID:27609601
- YNCB0001W (tRNA-Leu): enables, IDA PMID:27609601
- SUF16 (tRNA-Gly): enables, IDA PMID:27609601
- SUF23 (tRNA-Gly): enables, IDA PMID:27609601
- YEF3 (translation elongation factor EF-3): enables, IDA (part of translational elongation) PMID:34916334
- YNCJ0023C (tRNA-Ser): enables, IDA PMID:27609601
- MBF1 (multiprotein-bridging factor 1): enables, IDA PMID:36583309; IDA (part of GCN2-mediated signaling; occurs in cytoplasm) PMID:39566505
- HYP2 (translation elongation factor eIF-5A): enables, IDA PMID:16215987; IDA PMID:23727016; IDA PMID:28392174; IDA PMID:36804914; 1 more
- ZUO1 (zuotin): enables, IMP PMID:23036859; IDA PMID:25380751; IEA; IBA
- ASC1 (40S ribosomal protein RACK1 ASC1): enables, IDA PMID:27821475; IEA; IBA
- YNCP0016W (tRNA-Thr): enables, IDA PMID:27609601
- YNCP0009W (tRNA-Gly): enables, IDA PMID:27609601
- LOC1 (Loc1p): enables, IDA PMID:39558160
- PFK2 (6-phosphofructokinase subunit beta): enables, IDA (part of cellular response to glucose stimulus) PMID:41816908; IEA
- SRP72 (signal recognition particle subunit SRP72): contributes to, IBA
- YNCD0008W (tRNA-Leu): enables, IDA PMID:27609601
- YNCG0046W (tRNA-Thr): enables, IDA PMID:27609601
- EFT1 (elongation factor 2): enables, IDA PMID:10835368; IDA PMID:16950777; IBA
- YNCB0005C (tRNA-Gly): enables, IDA PMID:27609601
- YNCG0043C (tRNA-Gly): enables, IDA PMID:27609601
- TEF1 (translation elongation factor EF-1 alpha): enables, IDA PMID:21849502
- YNCH0009C (tRNA-Phe): enables, IDA PMID:10024171
- STM1 (Stm1p): enables, IDA PMID:15044472; IDA PMID:21460238; IDA PMID:22096102; IDA PMID:29069440; 1 more
- MTG2 (putative GTPase MTG2): enables, IDA (part of mitochondrial large ribosomal subunit assembly) PMID:15591131
- PFK1 (6-phosphofructokinase subunit alpha): enables, IDA PMID:41816908; IEA
- YNCG0027W (tRNA-Thr): enables, IDA PMID:27609601
- YIH1 (Yih1p): enables, IDA PMID:22404850
- SUP51 (tRNA-Leu): enables, IDA PMID:27609601
- YNCD0006W (tRNA-Ser): enables, IDA PMID:27609601
- YNCH0004C (tRNA-Ser): enables, IDA PMID:27609601
- YNCO0004C (tRNA-Gly): enables, IDA PMID:27609601
- YNCF0008C (tRNA-Gly): enables, IDA PMID:27609601
- DOM34 (ribosome dissociation factor DOM34): contributes to, IDA PMID:21623367
- YNCG0039W (tRNA-Gly): enables, IDA PMID:27609601
- YNCK0004W (tRNA-Leu): enables, IDA PMID:27609601
- CBP6 (Cbp6p): enables, IDA PMID:21670217; IPI with CBP3 (has input CBP3) PMID:21670217; IEA
- YNCP0023W (tRNA-Gly): enables, IDA PMID:27609601
- YNCE0005W (tRNA-Ser): enables, IDA PMID:27609601
- YNCD0019C (tRNA-Ser): enables, IDA PMID:27609601
- SUF20 (tRNA-Gly): enables, IDA PMID:27609601
- YNCD0020W (tRNA-Gly): enables, IDA PMID:27609601
- GCN2 (serine/threonine-protein kinase GCN2): enables, IDA PMID:10983975; IDA PMID:21849502; IDA PMID:9430731
- EFT2 (elongation factor 2): enables, IDA PMID:10835368; IDA PMID:16950777; IBA
- YNCG0020C (tRNA-Phe): enables, IDA PMID:10024171
- NAT1 (peptide alpha-N-acetyltransferase complex A subunit NAT1): enables, IDA PMID:14517307
- CNS1 (HSP70/90 family co-chaperone CNS1): enables, IDA PMID:25380751
- YNCB0006W (tRNA-Ser): enables, IDA PMID:27609601
- CBP3 (Cbp3p): contributes to, IPI with CBP6 (has input CBP6) PMID:21670217 | enables, IDA PMID:21670217
- tL(UAA)Q (tRNA-Leu): enables, IDA PMID:27609601
- TSR2 (Tsr2p): enables, IDA (part of maturation of LSU-rRNA from tricistronic rRNA transcript (SSU-rRNA, 5.8S rRNA, LSU-rRNA); occurs in nucleus; has input RPS26B; has input RPS26A) PMID:25144938
- NEW1 (New1p): enables, IDA PMID:31299085
- YNCF0005C (tRNA-Phe): enables, IDA PMID:10024171
- YNCN0020C (tRNA-Leu): enables, IDA PMID:27609601
- YNCM0019W (tRNA-Phe): enables, IDA PMID:10024171
- YNCE0004C (tRNA-Gly): enables, IDA PMID:27609601
- TSA1 (thioredoxin peroxidase TSA1): enables, IDA PMID:18271751
- FUN12 (translation initiation factor eIF5B): enables, IDA PMID:12507428; IDA PMID:21335519
- PUB1 (Pub1p): enables, IDA (part of translational termination) PMID:28467675
- YNCH0001W (tRNA-His): enables, IDA PMID:27609601
- HBS1 (ribosome dissociation factor GTPase HBS1): contributes to, IDA PMID:21623367
- YNCK0012C (tRNA-His): enables, IDA PMID:27609601
- YNCH0010C (tRNA-Phe): enables, IDA PMID:10024171
- CPR6 (peptidylprolyl isomerase CPR6): enables, IDA PMID:25380751
- TEF2 (translation elongation factor EF-1 alpha): enables, IDA PMID:21849502
- GCN20 (putative AAA family ATPase GCN20): enables, IDA PMID:9234705
- YNCP0008C (tRNA-Phe): enables, IDA PMID:10024171
- YNCB0012W (tRNA-Leu): enables, IDA PMID:27609601
- HAB1 (Hab1p): enables, IMP (part of autophagy; occurs in autophagosome) PMID:38755257
- YNCE0021C (tRNA-His): enables, IDA PMID:27609601
- YNCA0006C (tRNA-Ser): enables, IDA PMID:27609601
- YNCM0020W (tRNA-His): enables, IDA PMID:27609601
- LSO2 (Lso2p): enables, IDA PMID:30208026; IDA PMID:32687489
- SNL1 (Snl1p): enables, IDA PMID:22635919
- YNCG0003C (tRNA-His): enables, IDA PMID:27609601
- ANB1 (translation elongation factor eIF-5A): enables, IEA; ISA PMID:16215987

Genes annotated directly: enables, IEA (6):
- GUF1 (GTPase GUF1)
- MBA1 (Mba1p)
- MDM38 (ribosome-binding protein MDM38)
- OLA1 (Obg-like ATPase)
- TIF6 (translation initiation factor 6)
- YLH47 (Ylh47p)

Genes annotated directly: enables, IBA (5):
HEL2, RIA1, SEC61, SSH1, SUI2

Complexes and other annotated entities (2):
- DOM34-HBS1 ribosome dissociation complex: enables, IDA PMID:21623367
- Ribosome-associated complex: enables, IPI PMID:11274393

Further genes annotated to more specific terms (20):
AAT2 AIM23 BUD20 CIC1 GEP3 MAM33 MRX15 NAM7 NMD3 NOP15 OXA1 REH1 RKR1 RLI1 RQC2 RRF1 SUI1 TIF11 TIF3 TMA22
